Dlx3 (distal-less homeobox 3) (part 1 of 2)
Mus musculus, TFLink, small- and large-scale evidence

Targets (3849):
Pde8a, Cul7, Eif2b3, Clasp1, Gm28051, Npc2, Psmb7, Ptcd2, Slain2, Srsf1, Gatad2b, Myo1d, Wdhd1, C1galt1c1, Pxmp2, Ubn1, Khdc4, Axin1, Mrps11, Prkaca, Kri1, Dram2, Etfa, Dhx9, Rad51d,
Adnp, Yjefn3, Med4, Rheb, Hectd3, Glyr1, Rflnb, Slx4, Shoc2, Psma2, Fbxl18, Tbc1d10c, Ap1ar, Osbpl3, Polr3b, Fut1, Aqp3, Flot1, Rmdn1, Ticam1, Cd164, Btbd7, Dram1, Tspoap1, Ddx39b,
Slc16a11, 4931422A03Rik, Mapk14, Diaph1, Isca2, Rnft2, Exosc5, Cryzl1, N4bp1, Mark2, Zfc3h1, Snrpc, Wdr5, Spryd7, Pcif1, Rhbdd2, Gosr1, Otulin, Rpl24, Nudt13, Xtbd1, Plxnd1, Kif24, Cggbp1, Senp5,
Slc39a13, Zc3h11a, Vangl2, Noc2l, Hsf1, Phf8, Wdsub1, Creb3l2, Naa12, Sik2, Ddx47, Extl1, B4galt1, Ankrd10, Mia3, Tmem237, Sub1, Mdp1, Cdc42bpb, Ginm1, Wipi2, C8g, Orc4, Fkbp1a, Zswim7,
Sumf2, Anxa7, Rasal2, Grn, Arid1a, Kazn, Exd1, Syne3, Pop5, Ganc, Atp6v1b2, Polr2a, Pcdh1, Atp6v1f, Cog8, Srrm1, Atad5, U2surp, Marchf3, Slc44a3, Tpp2, Ndufa10, Ltbr, Ddx20, Ulk1,
Pgs1, Srprb, Icmt, Hspa13, Cited4, Tex14, Gm42791, Pmpca, Cplane1, Lyrm7, Sgk3, Acadsb, Pigs, Foxo6, Smndc1, 1810062G17Rik, Plekha6, Man1a, Fam229b, Tank, Itpa, Cdc20b, Eif3a, Gm20390, Zbtb8os,
Bap1, Gtf2f1, Zfand2b, Gapvd1, Tmco6, Slc38a10, Slc22a5, Pigp, Akap10, Ttpal, Ifngr1, Stt3b, Arl4a, Usp21, Zup1, Rpl22, Tmem167b, Rxylt1, Dyrk1b, Bri3, Pdcd4, Vkorc1l1, Zfp94, Lyrm9, Spty2d1,
Snupn, Aurkaip1, Ankrd35, Tbc1d7, Akip1, Rorc, Il17rd, Whrn, Rps6ka2, Cdk17, Sh3gl3, Kxd1, Sdha, Mtch1, Pnrc1, Gramd4, Tbc1d23, Ccne1, Acot13, Rcc2, Mef2a, Dstyk, Eif4h, Per3, Tmem120b,
Arf5, Tpmt, Lrrc51, Arid3b, Nrep, Snx17, Zwint, Zng1, Mrpl32, Ptp4a2, Zfp882, Smarca4, Lfng, Ccdc126, Nup50, U2af1l4, Ndufaf4, Pheta1, Haus6, Snx1, U2af1, Pawr, Pacrg, Arfgap1, Btg2,
Usp3, Rgmb, Park7, Suv39h2, Sox4, Ncbp2, Ppp1r7, Nxpe3, Commd5, Prxl2a, Apmap, Armc2, Clcn7, Tfrc, Ccdc85c, Asap1, Lyst, Brk1, Rgl1, Mapk7, Apc, Bmp4, Trnt1, Rnf121, Adamts17,
Jup, Man1c1, Pip4k2c, Cyb561d2, Gpx4, Rgs2, Psenen, Tmem120a, Rab8b, Mrpl47, Pabir1, Pter, Id3, Arid4b, Pigl, Ywhaz, H2ac4, Inpp5f, Nup210, Scrib, Sdccag8, Zbtb48, Slc11a2, Lrrc56, Rab44,
Cog7, Asap3, Pigv, Ahi1, Fam222b, Tnrc6c, Kifc5b, Lamb3, Polr3k, Arl6ip4, P3h1, Ttll5, Scaf1, Usp53, Zc2hc1a, Cebpa, Ppp1r16a, Med6, Prdx3, Top6bl, Polr1f, Hs6st1, Atp13a4, Cdkl3, Borcs5,
Rab11a, Grk4, Tmem64, Polr2f, Clpx, Psmd10, Nf2, Zfp957, Eed, Tm9sf2, Ppm1b, Phf13, Fam53a, Rhbdf1, Mxd4, Eloc, Cdkn2d, Gstm5, Preb, Rtkn2, Ssbp3, Ifrd2, Mcee, Morc3, Fbxo47,
Hexim1, Tfdp2, Cdkn2aip, Arhgap32, H3-3a, Cacfd1, Slc44a1, Tomm7, Tbc1d25, Mrto4, Brip1, Chchd6, Pdgfa, Erc1, Ypel3, Arpc5, Pdcd10, Pold2, Aasdhppt, Asb8, Kdsr, E2f3, Afap1, Arf4, Smad4,
Sptbn4, Tle1, Krt15, Usp8, Pdk2, Iqcc, Nap1l1, Rnpep, Spg7, Frmd6, Egr1, Golga7, Sgo1, Dot1l, Lrp11, Rnf113a2, Klhl9, Fam220a, Abtb1, Amotl2, Prpf3, Arrb2, Dtnb, Stau1, Exosc4,
Sbsn, Gpatch11, Prmt9, Mvd, Sec61a1, Smg6, Eva1c, Sft2d2, Vcpip1, Casp8ap2, Eif2s2, Gsk3b, Opa3, Tdp1, Ppp1r37, Atad2b, Arf6, Ccnb1, Fam234a, Eef2kmt, Tom1l1, Dcps, Ppp2r2d, Pdss2, Fanci,
Spint1, Tacc3, Pdik1l, Tbl2, Ric8b, Hrh1, Cct2, Ift25, Mrps17, Large2, 4930524J08Rik, Rbm6, Htra1, Dcp1a, Brme1, Eps8l1, Epgn, Ap3d1, Lrig1, Tpt1, Ahcyl2, Zdhhc20, Tsg101, Cish, Pole,
Stbd1, Emd, Ppp2r5e, Snap23, Pik3c2g, Dok4, Ap5s1, Sp4, Uck2, Scmh1, Dgkz, Nup43, Klhl35, Kifc1, C1qbp, Sesn3, Grpel1, Alkbh5, Snrnp40, Alg10, Nol9, Thoc3, Ints10, Fastkd3, Wdr4,
Nfxl1, Pld3, Rps15, Ptcd1, Isyna1, Ppp1r2, Ift54, Glrx5, Atxn7l3, Rps26, Msto1, Commd2, Mydgf, Cblc, Kcnip2, Dhrs13, Sarnp, Dcaf10, Ywhah, Clu, Zfp385b, Hnrnpa1, Lias, Mbd5, Fahd2a,
Ceacam19, Katnip, Hspe1, Aste1, Fech, Mnat1, Ran, Sec22b, Nudt18, Hic2, Spsb1, Rc3h1, Xpc, Nampt, Vapb, F2rl1, Zbtb41, Adam17, Sowahc, Uqcc4, Armc1, Dlgap4, Mmaa, Anapc2, Sema3f,
Idh1, Tmed7, Nadk2, Dnaja3, Samd1, Oip5, Stard3nl, Prickle1, Etfdh, Azin1, Taf6l, Cript, Arhgef17, Pabpc4, Zfp146, Erlin2, Pou2f1, Osbpl9, Wnk1, Pdcd5, Mtres1, Scoc, Eps15, Ube2w, Afg3l2,
Coro1c, Ilf3, Lmna, Ankrd65, Xylt2, Otud6b, Scnn1a, Gpsm2, Anapc11, Tsc22d4, Exoc8, Rpl38, Mrpl14, Ptpn14, Mvb12a, Cd320, Epb41, Cct3, Zfp553, Cdnf, Klf10, Abhd13, Ccna2, Maff, M6pr,
Tbc1d15, Nab2, Fancc, Wdr53, Gm28047, Trim59, Sema4a, Tgif1, Wdr70, Palld, Chd7, Pten, Kcnk7, Ankle2, Ankrd37, Ccdc78, Ganab, Rbx1, Bach1, Hspd1, Gsk3a, Sdcbp, Emg1, Rbm7, Calm1,
Ark2n, Eif4e, Cnih4, Fam216a, Swi5, Rps6ka5, Ccdc112, Fcgrt, Syt12, Bag3, Stx7, Dusp16, Fzd3, Smc6, Mink1, Vhl, Tmem43, Bag4, Pinlyp, Ndufa7, Git2, Atp7b, Krr1, Rrbp1, Agpat5,
Inafm2, Rsbn1, Oplah, Pheta2, Fbxo21, Zfpl1, Ints5, Ube4a, Osbpl2, Ngef, Trabd, Mbd3, Ppwd1, Atl2, Rmc1, Klhl36, Klf16, St3gal5, Ppig, Abcf2, Six5, Ppa1, Stim2, Atf4, Tanc1,
Dnajb2, Ndufb10, Ehbp1l1, Ints7, Uggt2, H2ac8, Rab25, Enkur, Tmem223, Dlx1, Pfas, Zfp609, Trib1, Naa35, Zfand5, Vps33a, Zfp36l1, Hibch, Erbb3, Il20rb, Slc35f5, Ppt1, Vcl, Als2, Flywch1,
Gnb1l, Mob2, Ppp4r4, Aftph, Thra, Dcakd, Ube2e3, Adpgk, Fam110a, Xrcc5, Armc9, Ormdl3, Chmp1a, Rock1, Ehd1, Lrrc47, Gsdma, Trappc2l, Vdac2, Tcof1, Krt32, Dnase2a, Itch, Retreg2, Cdca5,
Trim21, Ppfia1, Npm1, Ctbp1, Lyplal1, Gprc5a, Glud1, Cnn3, Dvl3, Ssh2, Synrg, Wdr18, Slc25a32, Crtc1, Clptm1l, Mon2, Gstm4, Nup54, Slc27a4, Pcna, Cdk5rap1, Cstdc2, Serinc4, Map4k1, Tollip,
Rrp1b, Esrp2, Haus5, Zfp212, Tsc22d1, Thap2, Myo9b, Smim19, Snx21, Gm10941, Bptf, Psmd7, Specc1l, Tmem116, Serhl, Tiam1, Inpp5e, Ramacl, Anp32b, Atpaf2, Mocs2, Fgfr2, Slc29a3, Coa5, Gpr146,
Ears2, Hccs, Yipf2, Fzd9, Kcnj4, Nmt2, Snx11, Pank1, Cox6c, Zc3h8, Rap2a, Inpp4a, Zfp143, Acaca, Akap8, Pafah2, Cttn, Tmem205, Gtf2h4, Pcbp3, S100pbp, Mtf2, Llgl2, Tdp2, Hinfp,
Snapc3, Alg5, Gm37240, Tfeb, Senp8, Dock4, Ttyh2, Gcc1, Ap1s1, Sh3glb2, Hmgxb3, Zranb1, Uvssa, Ctcf, Acadl, Pla2g12a, Cox5b-ps, Sack1a, Eef1akmt2, Gna11, Vav3, Tstd2, Heatr5b, Pla2g6, Slc35e1,
Sppl2b, Mrpl46, Ddb1, Mki67, Nck2, Alyref, Ndel1, Plxdc2, Rap1gap, Pithd1, Ctnnal1, Fbxo5, Eef1g, Kdm1b, Ubqln4, Mdn1, Mafb, Srebf2, Recql5, Tmem213, Mecr, Hivep2, Hsd3b6, Atf7, Snx18,
Haus7, Acadm, Fzd2, Eif2a, Lsr, Ptpn12, Klf5, Dazap1, Zxdc, Polr1d, Aagab, Decr1, Bcs1l, Pbx1, Prkaa1, Zfp949, Rsl1d1, Mlh1, Camsap2, Etfb, Ptbp1, Thsd4, Phf19, Rbm39, Yme1l1,
Ogdh, Xpot, Entpd6, Slc16a13, Shb, Lnx2, Wdr82, Actn4, Snd1, Rhot1, Arpp19, Zdhhc21, Gm5475, Ranbp10, Sprtn, Szrd1, Golga2, Hexb, H2az2, Ctnna1, Serp1, Ppp1cc, Retreg3, Dpysl5, Gpat4,
Bin2, Mbd2, Acacb, Nol11, Mob3a, Nuf2, Zfp467, Plekha8, Plod3, Tmem147, Pex26, Top2b, Crebl2, Srsf7, Hspa4l, Bola2, Cd47, Alg1, Cage1, Slc60a2b, Trappc3, Tspan17, Pld2, Taf5, Arhgap1,
Ppp1r8, Bud13, Nrbf2, Sptan1, Spdye4b, Mapk8, Fdps, Rbm34, Nemp1, Map4k4, Nktr, Nedd4, Timm21, Ndufv2, Gga3, Oard1, Carf, Med27, Eif4a3, Atg14, Carm1, Map2k7, Zbed6, Mcoln1, Rex1bd,
Dbi, Rprd2, Cluh, Prkx, Epha1, Gpr19, Herpud1, Ccni, Sec16a, Pigx, Zfp236, Fam168b, S100a14, Cnot12, E2f8, Mrpl30, Ddb2, Septin10, Srpk1, Ilkap, Nelfa, Rest, Lin37, Pum1, Cnot4,
Znhit2, Gpn3, Atf7ip, Nod2, Prps1l3, Cltc, Chmp4c, Cav2, Tcf25, Dmtf1, Vps35l, Actr3, Twf1, Exoc6, Msl2, Tet2, Cchcr1, Sptlc2, Lsm3, Lmf1, Lamp1, Dtwd2, Sox12, Entr1, Zfp750,
Spry4, Gabpb2, Rbm4, Kctd6, Suz12, Atf5, Bop1, Anks1, Pidd1, Tnfaip3, Tomm6, Zbtb44, Ldlrap1, Caprin1, Cdk4, Apbb2, Brd8, Smyd2, Rtf2, Morf4l1, Cald1, Ikzf5, Sumo3, Cpm, Bltp1,
Cited2, Tpm4, Bambi, Pik3ip1, Nadk, Nt5dc3, Rcl1, Psmc6, Tmem179b, Cep72, Nudt6, Eri1, Gorasp1, Lpar2, Pdzd7, Tbck, Man1b1, Map3k11, Brd10, Smcr8, Siah2, Dnajb9, Hdgfl2, Ppp2r3c, Ppp6r1,
Atp9b, Zfp688, Pds5b, Grhl1, Fbxo30, Vma12, Sqle, Mapk1ip1, Cib4, Rhebl1, Gosr2, Srsf6, Cds1, Shank2, Nup107, Gm43552, Mapk1, Ccnt2, Pfkfb2, Ralgapa2, Ddx50, Exosc1, Trpm7, Yipf3, Ptk2,
Dnali1, Fam219a, Tspan3, Serinc3, Lrrc27, Tsnaxip1, Plekha1, Rragc, Pym1, Map3k20, Ninj1, Chek2, Htra2, Oga, Ptpn13, Ncaph, Sp1, Wwc2, Pim2, Gpaa1, Snn, Mmab, Pacs1, Rab2a, Get1,
Mob4, Stxbp5, Egr3, Bpifc, Mmut, Haus8, S100a3, Tsga10, Slc17a5, Ak6, Pcsk4, Esyt2, Itpr2, Dtl, Sumo2, Cog3, Gpbp1l1, Upf2, Mpdu1, Secisbp2l, Plin3, Polr3h, Ppp1r15b, Hspg2, Chfr,
Txndc16, Mapk6, Wdr75, Il1rn, Msi2, Tmem177, Caskin2, Ugdh, Dus4l, Mtmr12, Pex5, H2ac11, Rdh16f1, Nprl2, Usp37, Polr3g, Sf1, Rpsa, Coasy, G3bp2, Ythdf2, Arhgef26, Tef, Ddost, Hrob,
Litaf, Gpd1l, Exph5, Lpin2, Nsmce2, Ift88, Itprid2, Qki, Mrtfa, Phf23, Slc39a7, Arhgap24, Nadsyn1, Hif1a, Spcs3, 4933427I04Rik, Dynlt1, Heca, Pum2, Tmem266, Map4k2, Hspb8, Mapk9, H3c2, Sass6,
Slc1a4, Zfp438, Zfp322a, Wdr59, Rere, Fam98c, B4galnt3, Tpbg, Cfap52, Hscb, Tfg, Vars2, Bbs9, Dcbld1, Ktn1, Rpl26, Ylpm1, Cox6a1, Slc41a1, Jag1, Lix1, Capza2, Nusap1, Cpsf1, Esyt3,
Dctn2, Kif14, Lrfn4, Dhx8, Banp, Rab1a, Nek1, Dclre1b, Ddx51, Polh, Heatr5a, C1galt1, Ppp2cb, Vps13d, Unkl, Chst12, Zfp770, Znrd2, Mrps5, Ctif, Rnf43, Nr4a3, Coa7, Brap, Ccnf,
Cbr4, Slc12a7, Tnfaip1, Ppp1r10, Shprh, Gopc, Ptges, Mpz, Msmo1, Cfap61, Krt16, Ccsap, Urah, Set, Ciao1, Naa50, Tnpo2, Zfp622, Dynlt4, Cops2, Capn7, Cav1, Srsf4, Fchsd2, Fbxl3,
Herc4, Rpusd1, Ptges3l, Rbpj, Mapt, Aup1, Edn2, Zfp141, Galnt2, Tmem240, Alg11, Clic4, Hadha, Hnrnpf, Mrpl27, Nudcd1, Tmem184b, Afmid, Heyl, Mrpl2, Ssbp2, Tmem263, Pdk1, Fau, Phf3,
Rad23b, Zfp800, Hras, Rara, Large1, Mkrn2, Ehf, Cdca3, Xrn2, Tctn1, Mief1, Wdr77, Fam135a, Vti1b, Psmb3, Snrnp48, Rnf39, Sphk2, Sec14l1, Kifap3, Nagk, Gm27029, Ubr7, Tent4a, Cdk16,
Zscan29, Faf1, Ufsp1, Selenoi, Rsrp1, Retsat, Sys1, Rps12, H2ac22, Iffo2, Hnrnph1, Setd2, Fstl3, Virma, Ciao3, Mdm2, Klhdc3, Dstn, Styk1, Tpm1, Cul4a, Snrpb, Atp5mf, Chmp4b, Hsp90aa1,
Rfk, Skic2, Tmco1, Cd63, Micos13, Gm43738, Trit1, Slc38a9, Leng8, Dvl1, Dars2, Haghl, Zfp668, Rtcb, Zc3h10, Zer1, Gns, Dspp, Fos, Clk4, Usp6nl, Mrpl12, Mms19, Gadd45g, Prpsap2,
Wdr89, Myorg, Slc72a1, Klk10, Tax1bp3, Ist1, Cc2d1b, Paxx, Arhgap39, Frs3, Edem1, Ptprk, Gtf2f2, Fem1c, Tmprss13, Elovl5, Sgms1, Krt80, Cdh24, Pet117, Serpinb5, Tbc1d17, Hif1an, Tmem127, Eif2b1,
Rxrb, Ubqln2, Cyb5a, Nav2, Washc5, Mcm2, Egf, Thada, Snrpd3, Map3k2, Dusp8, Polk, Ier3ip1, Chtf18, Ndufb5, Plekhg2, Ctnnbl1, Pgrmc2, Txnl4b, Ubb, Ap4b1, Gabarapl2, Atp5mc2, Actr10, Tarbp2,
Ppfibp1, Gorasp2, Mnt, Taok2, Mrpl38, Zbed4, Dyrk3, Ctnnbip1, Tbc1d1, Tmub1, Nr1d1, Sucla2, Mtmr14, Cars1, Ccdc191, Sirt4, Cenpu, Msh5, Cdk7, Kdelr2, Wdr81, Zbtb35, Tm2d3, Tasor2, Dhcr7,
Vps13a, Dimt1, Gtf2h3, Ppp1ca, Rab15, Fam149b, Ctnnb1, Pkp1, Stat6, Abhd18, Trim2, Twf2, Fance, Ing2, Mre11a, Tiparp, Dcaf6, Kdm3a, Cdk5rap2, Picalm, Crebrf, Srcap, Reep6, Nhlrc3, Ccnt1,
Bcas2, Map7, Mff, Brd3, Cnksr1, Stard10, Dpysl3, Vps18, Hps5, Mitd1, Brms1, Nr4a1, Spa17, Timm13, Elp5, Gabpa, Cycs, Acsbg1, Clba1, Ess2, Atxn3, Acot7, Mrps7, Ogg1, Dock9,
Higd2a, Flywch2, Dusp6, Trpm2, Vapa, Pip5k1a, Hdhd5, Arfrp1, Pacsin2, Senp3, Ap1m1, Vkorc1, Gtf3c6, Psma6, Nup88, Ubr2, Znrf2, Sorl1, Lsm1, Kbtbd4, Pnn, Ctdsp1, Timm50, Sfxn2, Aplp2,
Exoc7, Rbak, Ing1, Sgms2, Zfp607b, Slc8b1, Gdpd5, Nlrx1, Zbtb37, Irf9, Kdm5b, Ip6k2, Blnk, Gm20422, Asf1a, Cept1, Atp10d, Clcn5, Spop, Prkar1b, Prdm10, Nedd8, Snhg16, Bsdc1, Rnmt,
Chp1, Atad1, Canx, Tbrg4, Smap1, Oxnad1, Cnih1, Thnsl1, Bahcc1, Nras, Arhgef12, Ppip5k1, Dr1, Angel2, Tlnrd1, Rad23a, Insig2, E2f2, Nucb2, Mmp9, Arl8b, Letm1, Scaf4, Dync1li1, Mphosph10,
Nek11, Sec22c, Glt28d2, Plagl2, Rab3ip, Adss2, Cops3, Nop14, Ado, Bloc1s5, Dgke, Spry1, Nudt9, Abraxas1, Smim11, Cpped1, Spast, Mpg, Hsd17b4, Zfyve27, Tpra1, Selenof, Arl3, Apcdd1, Mad2l1bp,
Tubgcp4, Gm5464, Tob1, Tmem131l, Usp36, Taf1, Lama3, Gpr137c, Creb1, Fhip2a, Dact3, Nek8, Rabif, Med9, Vrk3, Foxk1, Tarbp1, Alg6, Nsun6, Gps2, Denr, Dus1l, Coro7, Hivep3, Lsm4,
Emc10, Auh, Csde1, Hdgf, Serpini1, BC049762, Eif2s1, Itfg1, Cdc42bpg, Usp38, Lzts3, Nabp1, Dop1b, Nln, Cbx5, Stoml1, Atf3, Vps33b, F11r, Arnt, Yaf2, Gm5447, Cant1, Atp2b4, Srp9,
Ing3, Ppard, Cdca4, Dnaaf5, Epb41l4b, Tpk1, Hipk1, Rnf38, Smg9, Lasp1, Ggps1, Mlf2, Gm29427, Zfp507, Mcrs1, Fcho1, Parp6, Mpp7, Klc3, Prdm4, Cnst, Exosc9, Washc3, Ifrd1, Lsm11,
Dcaf17, Bcl10, Ube2d2a, Zfp12, Wwtr1, Ifitm10, Atxn2, Dctn5, Cdk11b, Sfxn3, Zmpste24, Svbp, Ints1, Kat14, Sack1c, Alcam, Myo10, Perp, Rnft1, Atp5po, Celf6, Zbtb22, Aldoc, Grhl3, Hdlbp,
Mipol1, Lgi3, Cdiptos, Zfp189, Habp4, Sf3a1, Triap1, Pgf, Mrgbp, Ric8a, Htatsf1, Gm28043, Fkbp5, Gatd3a, Rcan1, 1600014C23Rik, Hdac6, Ddi2, Ubald1, Tent2, Tjp2, Tmed4, Gclc, Flrt3, Mfsd11,
Gtf2ird1, Rbbp8, Styxl1, Sh3glb1, Zc3h18, Smap2, Zfp623, Men1, Eepd1, Acp3, Wwp1, Pbld2, Zfp7, Aph1b, Ppox, Spns2, Usp12, Farsb, Mat2a, Fzd5, Samd8, Zdhhc5, Rtn3, Nkiras2, Tmem63a,
Btbd19, Actr8, Ccnd3, Tmem106b, Phtf2, Gart, Sf3a2, Bud31, Wdr73, Aatf, Vgll4, Dctpp1, Trpm8, Timcc, Tomm20, Rpl7, Pelo, Abca7, Gpx1, Lsm14b, Wrnip1, Ski, Hspb1, Tomm40, Rbfa,
Ccs, Zfp821, Hdhd2, Dnph1, Ccdc47, Klf3, Cirbp, Galk1, Arhgap26, Osbpl8, Echdc1, Sap30bp, Polr2e, Usp16, Ccdc87, Mul1, Prkrip1, Igf2r, Gm20458, Acaa2, Rab7, Skic8, Rnf4, Uchl5, Ect2,
Tubg1, Plk4, 6430548M08Rik, Tecpr1, Mycbp2, Ccdc28a, Khnyn, Rab14, Hsd17b7, Tmem87a, N4bp2l2, Atp6v0a1, Gmpr2, Setx, Lpcat1, Hnrnpc, Fam221a, Ptk7, Otud3, Mrps35, Kremen1, Mrps10, Med14, Ccdc9, Vps4a,
Ctsl, Cldn4, Lrrc15, Mcm10, Pdzd2, Cct8, Fv1, Acap3, Oaz2, Cdipt, Fam20c, Cfap20, Raf1, Cbln3, Zfp846, Gtf2a1, Erp29, Eif3f, Cdc37l1, Eea1, Cops6, Trp53inp1, Dgkq, Napg, Txndc9,
Bloc1s6, Mrps33, Plekhm1, 9130213A22Rik, Hnrnpu, Trmt13, Srsf9, Ttc27, Vps26b, Atg4a, Ndufv1, Pmm1, Ctdspl2, Mlh3, Axin2, Tut7, Arglu1, Smad7, Jpt2, Mbd4, H2bc4, Mthfsd, Zfp692, Slc35b1, Lig3,
Mfsd1, Mrps18b, Atp6v1g1, Ubqln1, Rad51c, Prdx2, Poc5, Bmpr1a, Ehmt1, Epb41l1, Fbxw5, Ier2, Rpain, Rps23rg1, Acy3, Esrp1, Pdlim1, Tmem123, Jarid2, Ap4m1, Nsfl1c, Lsm2, Galns, Capns2, Klhl7,
Nfat5, Casp2, Safb2, Zbtb7b, Txnip, Nr1h2, Gm7008, Tfap2e, Rps16, Emc1, Anapc1, Zfp933, Mapkbp1, Dnmt1, Psmd9, Usp42, Trpm4, Kansl1l, Agfg2, Necap2, Fan1, Fbxo25, Smpd5, Rnf185, Wwox,
Arhgef16, Snrnp70, Siah1a, Api5, Ppp1r21, Tead3, Gdpgp1, Ttc39d, Casp9, Slc12a9, Cep19, Tmem143, Ccser2, P4ha2, Det1, Scg5, Chchd3, Slc26a6, Tmed2, Zfp451, Atl3, Nfya, Atxn7l2, Gm2a, Nat10,
Ppp1r12a, Cenpc1, Bckdha, Prmt3, Dhx38, Atp23, Slc25a39, Uqcrb, Ralgapb, Inpp5k, Opa1, Baz1b, Hspa9, Rras, Shq1, Mnd1, Mpc2, Srsf5, Hadhb, Pdcd6, Rpe, Cog2, Dnajc17, Pdrg1, Ercc2,
Dlx4, Ampd3, Pin1, Nbeal1, Zbtb21, Lap3, Csnk2b, Muc15, Gmeb1, Susd6, Naa30, Rad21, Ppp1r3e, Glrx, Borcs8, Rfx5, Miip, Smarcd2, Lig4, Depdc5, Hist1h2ap, Mrps23, Traf5, Lrrc42, Cers3,
Spc24, Slc39a2, Mrpl17, Dcaf13, Ext1, Tmem168, Pcnp, N4bp3, Tubb5, Cfap97, Poldip2, Abcd1, Syf2, Tmem11, Atp5f1c, Fdxacb1, Fam185a, Ddx42, Cnot11, Mcm7, Pogk, Sf3b1, Cnnm2, Cep170b, Homer1
